Organism: Homo sapiens
Source: ChEA3 tissue library, all tissues
Content: genes co-expressed with the factor in samples of this tissue

Co-expressed genes (300):
TRIM29, PKP1, ZNF750, PGLYRP3, LYPD3, KRTDAP, CALML5, KRT1, CERS3, KRT10, WFDC5, FLG2, CDSN, KPLCE, LCE1C, IL17REL, LCE2B, ALOX12B, DSC3, LORICRIN, DSC1, LGALS7B, KRT2, GJB6, HR,
ASPRV1, LCE2C, IFFO2, PSAPL1, PGLYRP4, PLA2G4F, KRT15, ALOXE3, DSP, DMKN, SBSN, NECTIN1, LY6G6C, LCE2D, PERP, FLG, TP63, GJB2, GRHL3, LCE1F, CAPNS2, LY6D, DSG1, PKP3, LGALS7,
KRT14, JUP, DSG3, SERPINA12, KPRP, KRT6C, ABCA12, EVPL, LCE1A, TGM1, OR2I1, GJB4, SACK1C, SERPINB12, PLA2G4E, CTC-518B2.8, LCE2A, CASP14, S100A7A, KCNK7, KLK7, LAD1, DUOXA1, CSTA, IVL,
IL20RB, PPL, IL37, IL36RN, AWAT2, KRT16, S100A7, SPINK5, CLDN1, NCCRP1, RP11-656G20.1, KREMEN2, DCD, SPRR1B, SERPINB13, CALML3, SFN, SACK1G, TRAV39, LCE1B, KRT79, AQP3, SPRR2G, LCE6A, SPRR2E,
SPRR1A, CST6, GJB5, ANXA8L1, KRT77, RP1-20N18.10, PI3, FAT2, POF1B, SPRR4, EPHX3, LCE5A, SLURP1, DGAT2L6, GJB3, ALDH3B2, RAPGEFL1, CDC42BPG, DEFB4A, CWH43, RARG, DEFB4B, SULT2B1, ADGRF4, AHNAK2,
AADACL3, PLCH2, BPIFC, KRT27, KRT6B, KRT6A, SPRR2B, PLA2G2F, LCE1E, IRF6, RAB25, NKX2-4, LAMB4, TNS4, TMPRSS11D, A2ML1, PPP1R13L, ACTR3P2, PSORS1C2, TBC1D3P5, RPS2P2, SCEL, TCHH, PPP4R3C, TMPRSS13,
PM20D1, KLK13, UBD, KRT25, TACSTD2, TRBV5-1, ELOVL3, ALS2CL, IL36G, RP11-834C11.12, KRT71, CRYBG2, DSC2, KRT5, CNFN, CDHR1, CD207, SPRR2A, CLTB, CTD-2105E13.6, COL7A1, DUOX1, KRT16P3, PROM2, MAP3K6,
RP11-149F8.3, NECTIN4, VSIG8, SH3RF2, CASZ1, SACK1B, SPRR2D, KLF5, ACTL11P, RHOV, SPRR2F, ANXA8, FGFR3, SDC1, CLCA2, CH17-262H11.1, TGM3, SACK1H, SNX18P25, RDH12, GOLGA8G, PNLIPRP3, EPN3, SNX18P10, CYP4F22,
GSDMA, WFDC12, KLK5, SERPINB4, ANO9, FOXD4L1, S100A14, KLK10, BNIPL, NOTCH3, LCE3D, TGM5, MINK1, AC004987.9, COL17A1, EIF4EP5, KRT85, MTRNR2L2, CEACAMP3, TRAV26-2, ARHGEF37, KRTAP9-3, KRTAP1-1, TINCR, NHSL3,
KRT35, AC004692.5, MST1R, CNOT12, ARHGEF4, PLA2G4D, EPS8L1, KRTAP4-7, IGHV2-70, KLK8, AC074121.4, KRT33B, RP11-533F5.2, TRBJ2-3, EPPK1, RHCG, JAG2, LIPM, GRHL1, KRT13, KLHDC7B, KRT74, MAB21L4, HSPB1, SPTBN2,
IGHV1-24, FXYD3, ESRP2, RP11-561N12.5, TMEM79, CTNNBIP1, IGSF9, XG, UNC5B, SEMA3F, RXRA, GSDMC, GXYLT1P5, PLEKHN1, RNF39, KRT80, GPR87, GLTP, CBLC, DLX3, ALOX15B, SERPINB5, IGHG1, BICDL2, ZBTB7C,
GPR15LG, ENDOU, KREMEN1, HES2, CDC42EP4, CAMSAP3, TMPRSS11E, CYB561D2, GRHL2, ITPR3, GABRE, TESK2, KLF4, KRTAP3-1, NDRG1, LTB4R, AADACL2, SLC10A6, RIPK4, CTNND1, SPINT1, GRK1, XKRX, CTD-2102P23.1, NIPAL1

Transcription factor: FOXN1 (forkhead box N1)
